Transcription factor: THAP10 (THAP domain containing 10)
Species: Homo sapiens
Database: ChEA3 tissue library, fibroblast
Content: genes co-expressed with the factor in samples of this tissue

Co-expressed genes (300):
SNRPE YWHAQ PDCD5 VBP1 CALM2 CKS2 MAD2L1 TSC22D1 GNG5 AK6 ARPC5 PTGES3 LSM5 UCHL5 STMN1 H2AZ1 PSMD14 PCMT1 DCUN1D5 TMEM70 PBK CD59 BZW1 PYURF STK17A
GLRX3 UBLCP1 MRPS35 ITGB3BP EXOSC3 TOMM5 KPNA2 SRP9 MCUB PPP2CA CMC1 CNBP GLRX2 GMNN ZFAND6 CDK1 MINPP1 COMMD2 ATG3 LRR1 UBE2Q2 YWHAZ CACYBP BCAP29 C5orf34
PNRC2 UBE2D3 GTF2A2 SCCPDH SNRPG RAB1A PNMA1 HNRNPH1 AP3S1 TIMM9 GPN3 HAT1 DNAAF2 KIFBP CYCS IKBIP UBE2E3 HSPE1 PFN2 NDUFAB1 MRPL1 SUB1 TSPAN3 HMGB1 SUV39H2
CENPK PSMA2 UBE2C SKA3 EID1 BCAS2 NUF2 DPM1 ARL6IP1 PSMA4 RPF1 PREB RAP1B KRT10 H3-3B GOLT1B PSMC6 UBE2T SNX3 AASDHPPT SSB DEPDC1 PPA1 EEF1E1 CD164
SMIM15 TEX30 REEP4 SF3B6 RAB18 METTL5 HNRNPH2 PSMD6 CCNA2 MRPL13 KNSTRN SLC30A9 PDCD10 C4orf46 NDUFC2 HPF1 RP11-460N11.2 MAGOHB ACTL6A PRPSAP1 UBE2D2 ZWINT RAB2A STRAP TXNDC12
UBE2G1 KDELR2 ARF4 FANCB EPHX4 SEC61G METAP2 MED4 PSMG1 RP11-959I15.1 PIGF VPS26A POLR2K THOC3 GNG11 MORF4L2 TXNDC9 VRK1 COX11 NCAPG PSMD12 OSTM1 TXNDC17 ATP5MK ARPC2
SLC25A11 GCSH GJB2 CAPZA2 WNT16 SNRNP27 DPM2 RAN LRRCC1 SELENOF TP53RK SMS TTK HCCS DEGS1 TPRKB NDUFAF4 RFC3 TMEM205 GTF3C6 PPA2 SLAMF9 DENR PSMD10 PSMB1
RCE1 NDUFB3 TSN GLYAT CETN3 SERP1 VPS29 TM4SF1 TRMT10C CMTM6 SLC30A5 MRPS18C PARPBP CEP15 HOXB2 ARMC1 DNAJA1 CCDC112 HOXB6 UBA5 TFG DCTN6 MRPL3 DPY30 RWDD4
SDCBP RAD51AP1 LRRC17 TRPC5 ABHD13 KIF20B CREM COPS8 SPCS2 ATP6V1G2-DDX39B OIP5 CTD-2021K4.1 SMN2 TSEN15 FKBP3 S100A10 NIPA2 MYCBP MARCHF5 CTXN2 DASS-161H22.6 LYSMD2 VAPA C2orf69 TIMM10
PITPNB COQ2 PPIH ANAPC13 RALA SMIM29 EIF1B SNX18P8 PDSS1 RP11-618P13.1 ZNF706 HDAC2 UBE2V2 POLE2 NUP35 EMC4 COX6C GNPNAT1 VDAC2 TGFBR3L ITGB1BP1 NCBP2AS2 CCS UBE2N RAB11A
ALG8 TMEM9B MTG1 S100A16 PSMA7 MELK TUBB4B PSMA1 DCPH1 RARS1 LAMTOR5 RRM2 RNF26 UTP11 XPA RP1-177A13.1 SPC25 DSTN CLDND1 GHITM POLDIP3 DUSP12 BTF3L4 PAIP2 NSMCE4A
IER3IP1 UBE2A SHCBP1 MRPL15 GSTO1 PSPHP1 NDUFC1 NIFK CMC2 TES GALE ZNF511 RAMAC VRK2 SCOC LRRC40 RPA2 KIF11 ARL6IP6 ASF1B CDCA8 HMMR CCNB1 MRPL39 PIMREG
